TUHR4TKB
Homo sapiens, Harmonizome dataset CCLE Cell Line Gene CNV Profiles

A immortal human kidney-derived cell line cell that has the characteristics: Japanese renal carcinoma cells. Cell growth is slow. (Cell Line Ontology, CLO_0050898)

Set type: cell line
Association: gene-cell line associations by copy number variation of gene across cell lines
Measurement: copy number variation by microarray

High copy number (5):
LINC01621, MBD5, DPY19L3, GRK5, AGBL4

Low copy number (795):
DPF3, MAPKAPK3, KCNH5, IRX1, IGF1R, LINC01599, VCPKMT, LRR1, RPS29, ARF6, NEMF, KLHDC2, MGAT2, RPL36AL, DNAAF2, POLE2, KLHDC1, BRD9, IRX2-DT, LINC01019, MRPL36, MIR4277, GOLGA8DP, LINC01588, L2HGDH,
TMX1, LINC00640, IRX2, FERMT2, NDUFS6, FRMD6-AS1, NPAS3, SOS2, IRX4, LOC728613, ABHD12B, GNPNAT1, DMAC2L, PTGDR, CDKL1, PTGER2, TXNDC16, BMP4, MIR5580, LOC284395, CFL2, KIAA0586, TOMM20L, TIMM9, DACT1,
GPR135, L3HYPDH, PSMA3, DHRS7, EAPP, IGBP1P1, SPTSSA, MBIP, NTAN1, ERO1A, PYGL, TRIM9, MAP4K5, PTCSC3, RTRAF, NID2, PPP2R3C, INSM2, PSMA6, CNIH1, GMFB, CGRRF1, CDKN3, NFKBIA, ACOT6,
PNMA1, ZNF410, ENTPD5, PTGR2, DNAL1, ACOT4, FCF1, PROX2, NPC2, MIR4709, ISCA2, AREL1, DLST, RPS6KL1, YLPM1, FOS, PGF, LINC01220, NEK9, TMED10, JDP2, PSEN1, JKAMP, CCDC175, EIF2B2,
ZC2HC1C, MLH3, NUMB, ACYP1, SIX1, ARID4A, SIX6, ACTR10, RIOX1, C14orf39, AP5M1, CCDC198, NAA30, ALDH6A1, BBOF1, PCNX4, BRMS1L, MIR548Y, SNX6, NKX2-1, NKX2-8, SFTA3, RPL10L, ATL1, DDHD1,
OR4K14, ACOT2, ADAM20, GNG2, OR4K15, LINC00520, TBPL2, WDHD1, SOCS4, MAPK1IP1L, DLGAP5, LGALS3, FBXO34, PIP4P1, APEX1, KLHL33, OSGEP, RNASE10, PNP, OR4K17, GPATCH2L, OR4N5, OR11H4, TTC5, SNORD126,
RPPH1, CCNB1IP1, OR11H6, TEP1, RNASE12, OR4K13, OR11G2, MIR4505, FAM177A1, ADAM20P1, SNORD127, SIX4, PSMA3-AS1, TRMT5, CDC50B, DCAF4, SEL1L, PPM1A, EXOC5, SEC23A, GEMIN2, RBM25, PNN, MAP3K9, VRTN,
SYNDIG1L, ABCD4, RALGAPA1, VSX2, SLC25A21-AS1, PAX9, MED6, PRORP, STYX, PSMC6, SAV1, WDR89, SGPP1, KTN1-AS1, KTN1, RPL13AP3, MIR4308, LOC145474, TGFB3, TMEM260, RNASE9, RNASE11, IRF2BPL, CIPC, OTX2,
ARHGAP5-AS1, ERH, SLC39A9, ADAM21, SUSD6, SRSF5, LOC100289511, SLC10A1, CCDC177, PLEKHD1, COQ6, FAM161B, EXD2, SLC38A6, TMEM253, PRMT5, MIR4707, RBM23, HAUS4, ZFYVE1, C14orf93, AJUBA, LINC00641, OR5AU1, FSCB,
TXNL4B, TRAPPC6B, MIA2, LOC100288846, RDH11, ARG2, VTI1B, PIGH, SLC7A7, SSTR1, CLEC14A, G2E3, RPGRIP1, RAB2B, SNORD8, TOX4, METTL3, SUPT16H, SNORD9, OR10G3, SALL2, CDH24, PSMB5, CEBPE, PSMB11,
GPR33, MMP14, ERG28, MRPL52, SLIRP, SLIRP-OT1, ALKBH1, SPTLC2, SNW1, OXA1L, DIO2, BCL2L2-PABPN1, BCL2L2, PPP1R3E, PABPN1, HOMEZ, MIR208A, MYH7, SLC22A17, MIR208B, MYH6, IL25, EFS, CMTM5, FLVCR2,
NGDN, PLEK2, EIF2S1, GPR137C, MIR4503, NIN, ATG14, SAMD4A, SNORD56B, GCH1, MNAT1, NOXRED1, MIR1260A, NGB, IFT43, FRMD6-AS2, TEX21P, SLC7A8, ARMH4, COX16, ADAM21P1, SYNJ2BP, EGLN3, FKBP3, ZNF219,
LRRC74A, RNASE8, RNASE7, ARHGEF40, VASH1, LINC03033, SLC39A2, REM2, NDRG2, TPPP2, MIR624, LOC100506071, STRN3, DORIP1, DAD1, KLHL28, ATP6V1D, ACIN1, SRP54, HNRNPC, TTC9, DTD2, PPP2R5E, BAZ1A, PCNX1,
PARP2, GSTZ1, VIPAS39, AHSA1, SAMD15, TMED8, POMT2, ZDHHC22, CHURC1, GPX2, RAB15, FNTB, MIR4706, CHURC1-FNTB, LOC100506321, ZBTB25, AKAP5, HSPA2, ZBTB1, PRPF39, PPP1R36, MTHFD1, SYNJ2BP-COX16, PAPLN, FOXA1,
RNASE6, RNASE1, ESRRB, ANGEL1, EDDM3B, METTL17, COCH, RNASE2, MIR5586, SCFD1, PELI2, FBXO33, RDH12, EDDM3A, ISM2, LINC00648, AP4S1, HEATR5A, HECTD1, MIS18BP1, FANCM, AP1G2, STON2, THTPA, ZFHX2,
JPH4, SNORA79, DHRS2, SERTAD4BP, HIF1A-AS2, MAX, DCAF5, PTPN21, RHOJ, GPHB5, BATF, OR4L1, MIR4708, ZFP36L1, FUT8-AS1, ARHGAP5, FOXG1, LINC01551, SPATA7, TOGARAM1, MIR4307, OR6S1, LRP10, FLRT2, XG,
LINC01148, RNASE3, ZFYVE26, RTN1, CHD8, DHRS4-AS1, C14orf119, ZC3H14, PRKD1, OR10G2, OR4E2, GTF2A1, ESR2, ABHD4, CCDC196, PLEKHG3, SLC8A3, GALNT16, LTBP2, TTC8, OTX2-AS1, FRMD6, HISLA, SPTB, TDP1,
CTSG, GZMH, GZMB, GARIN2, CMA1, DHRS4L1, CBLN3, TSHR, SNAPC1, NFATC4, SYT16, RNASE2CP, TMEM229B, SYNE2, RIPK3, CALM1, RNASE13, RNASE4, ANG, GPR65, PSMC1, PALS1, MIPOL1, CPNE6, NRL,
SDR39U1, KHNYN, NYNRIN, PDPR, SIPA1L1, LTB4R, ADCY4, LTB4R2, CIDEB, TRIP13, SMOC1, GPR68, SLC35F4, DAAM1, FITM1, PSME1, EMC9, PSME2, DCAF11, PCK2, TRMT61A, CKB, BAG5, LINC00645, COA8,
TC2N, SNORA28, EIF5, CATSPERB, ZFYVE21, NRDE2, XRCC3, KLC1, RD3L, CARMIL3, FOXN3-AS2, ANKRD9, MIR4309, C14orf180, TMEM179, ATP5MJ, NOP9, NOVA1, TPPP, TMEM63C, LINC00605, TNFAIP2, LRFN5, LINC00639, RNF31,
TINF2, IRF9, REC8, TM9SF1, IPO4, NEDD8, GMPR2, NEDD8-MDP1, CHMP4A, TSSK4, MDP1, SNORA11B, DGLUCY, PPP4R3A, NDUFB1, CPSF2, ATXN3, DIO2-AS1, PPP1R13B-DT, PPP1R13B, PLEKHH1, TDRD9, EML5, GOLGA5, LINC00642,
MOK, CINP, ZNF839, MIR4710, PPP2R5C, INF2, VESTAR, SIVA1, ADSS1, ZBTB42, AKT1, RABGGTA, TGM1, DHRS1, EXOC3L4, MARK3, LINC00239, TRIP11, MIR1247, DIO3, DIO3OS, ASPG, MIR203B, KIF26A, MIR203A,
COX8C, MOAP1, LYSET, GON7, UBR7, CHGA, ITPK1-AS1, LINC01060, TMEM121, WDR20, HSP90AA1, TECPR2, CRIP1, CRIP2, TEDC1, CEP170B, MTA1, TEX22, AHNAK2, PLD4, GPR132, CDCA4, KCNK13, IFI27L2, FOXN3-AS1,
BTBD6, PACS2, BTBD7, HIF1A, LGMN, SERPINA10, PPP4R4, GSKIP, ATG2B, RCOR1, DHRS4, NUDT14, JAG2, CLBA1, SNORD113-2, MEG8, SNORD113-1, SNORD114-6, SNORD113-4, MIR127, SNORD113-6, SNORD113-5, SNORD114-3, MIR665, SNORD114-1,
SNORD114-2, SNORD113-7, RTL1, SNORD113-9, MIR431, MIR337, MIR136, SNORD114-5, MIR433, MIR432, IFI27, IFI27L1, SNORD114-4, MIR2392, MIR493, DLK1, AMN, FUT8, SLC25A47, EML1, PRKCH, KCNK10, FAM181A-AS1, FAM181A, ADCK1,
CCDC197, TCL6, TCL1A, TCL1B, SERPINA13P, SERPINA12, SERPINA5, SERPINA4, SERPINA9, SERPINA11, SLC25A29, MIR345, SYNE3, PAPOLA, AK7, SCARNA13, SNHG10, GLRX5, HHIPL1, BRF1, RPS6KA5, EFCAB11, NUBPL, DDX24, OTUB2,
SERPINA1, ACTN1, DICER1, MIR3173, BEGAIN, SNORD114-27, SNORD114-30, SNORD114-28, SNORD114-29, SNORD114-31, MIR299, MIR380, MIR411, MIR379, SNORD114-7, SNORD114-19, SNORD114-14, SNORD114-13, SNORD114-9, SNORD114-18, SNORD114-8, SNORD114-10, SNORD114-16, SNORD114-15, SNORD114-11,
SNORD114-17, SNORD114-12, MEG3, MIR770, WARS1, EVL, DEGS2, SLC24A4, FBLN5, SERPINA3, YY1, SERPINA6, MIR381, MIR494, MIR1185-1, MIR889, MIR376C, MIR539, MIR654, MIR376A1, MIR376A2, MIR495, MIR487B, MIR543, MIR300,
MIR376B, MIR1193, MIR1185-2, MIR329-2, MIR1197, MIR323A, MIR758, MIR329-1, EPM2AIP1, CEP128, PRSS45P, LINC00523, LINC00960, FRG2C, SNORD114-23, SNORD114-22, SNORD114-21, SNORD114-26, SNORD114-25, SNORD114-20, SNORD114-24, DCLK3, LOC645166, CDC42BPB, GSC,
MIR1324, PRIMA1, MIDEAS, LINC01550, LIN52, MIR382, MIR541, MIR655, MIR323B, MIR668, MIR409, MIR656, MIR369, MIR485, MIR377, MIR134, MIR412, MIR154, MIR496, MIR410, MIR487A, TTLL5, SETD3, WDR25, TRANK1,
CYP46A1, DICER1-AS1, AKAP6, UNC79, MEG9, DYNC1H1, APRG1, C14orf132, VRK1, CCK, SLC22A13, OXSR1, EIF1B, GOLGA4, ACVR2B-AS1, RPSA, SNORA6, SNORA62, STAC, CSRNP1, CCR8, XIRP1, MOBP, WDR48, GORASP1,
LINC02914, MIR26A1, MYD88, VILL, PLCD1, OR11H12, ITPK1, ACVR2B, CCDC85C, CCNK, RPL14, ZNF620, ZNF621, ZNF619, MLH1, LRRFIP2, TTC21A, HIGD1A, SLC25A38, STXBP6
